Organism: Sus scrofa
Source: Gene Ontology annotations
Aspect: biological process
Evidence codes: IEA electronic annotation

Genes annotated directly (1):
- FASLG (Fas ligand): involved in, IEA

GO term: positive regulation of phosphatidylserine exposure on apoptotic cell surface
Any process that activates or increases the frequency, rate or extent of phosphatidylserine exposure on apoptotic cell surface.
Identifier: GO:1905782
Synonyms: positive regulation of externalization of phosphatidylserine; up regulation of externalization of phosphatidylserine; up regulation of phosphatidylserine exposure on apoptotic cell surface; up-regulation of externalization of phosphatidylserine; up-regulation of phosphatidylserine exposure on apoptotic cell surface; upregulation of externalization of phosphatidylserine
Parent terms: is a positive regulation of phospholipid translocation; is a regulation of phosphatidylserine exposure on apoptotic cell surface
Regulates: positively regulates phosphatidylserine exposure on apoptotic cell surface
